Organism: Sus scrofa
Source: Gene Ontology annotations
Aspect: biological process
Evidence codes: IBA biological aspect of ancestor; IEA electronic annotation

Genes annotated directly (4):
- SKA1 (spindle and kinetochore associated complex subunit 1): involved in, IBA; IEA
- GAS2L2 (growth arrest specific 2 like 2): involved in, IBA; IEA
- SKA3 (spindle and kinetochore associated complex subunit 3): involved in, IEA
- SKA2 (spindle and kinetochore associated complex subunit 2): involved in, IEA

Genes annotated directly: involved in, IEA; IBA (5):
- STMN1 (stathmin 1)
- STMN2 (stathmin 2)
- STMN3 (stathmin 3)
- STMN4 (stathmin 4)
- STMND1 (stathmin domain containing 1)

Genes annotated directly: involved in, IBA (4):
- GAS2L1 (growth arrest specific 2 like 1)
- MAPRE1 (microtubule associated protein RP/EB family member 1)
- MAPRE2 (microtubule associated protein RP/EB family member 2)
- MAPRE3 (microtubule associated protein RP/EB family member 3)

Further genes annotated to more specific terms (46):
- ABL1 (ABL proto-oncogene 1, non-receptor tyrosine kinase)
- AKAP9 (A-kinase anchoring protein 9)
- ANKRD53 (ankyrin repeat domain 53)
- APC (APC regulator of WNT signaling pathway)
- APC2 (APC regulator of WNT signaling pathway 2)
- ARHGEF2 (Rho/Rac guanine nucleotide exchange factor 2)
- ATXN7 (ataxin 7)
- BMERB1 (bMERB domain containing 1)
- CAMSAP2 (calmodulin regulated spectrin associated protein family member 2)
- CDK5RAP2 (CDK5 regulatory subunit associated protein 2)
- CIB1 (calcium and integrin binding 1)
- CKAP2 (cytoskeleton associated protein 2)
- CKAP5 (cytoskeleton associated protein 5)
- CLASP1 (cytoplasmic linker associated protein 1)
- CLASP2 (cytoplasmic linker associated protein 2)
- CLIP1 (CAP-Gly domain containing linker protein 1)
- CLIP3 (CAP-Gly domain containing linker protein 3)
- DCTN1 (dynactin subunit 1)
- DRG1 (developmentally regulated GTP binding protein 1)
- EML2 (EMAP like 2)
- FES (FES proto-oncogene, tyrosine kinase)
- GBA2 (glucosylceramidase beta 2)
- GIT1 (GIT ArfGAP 1)
- HDGFL3 (HDGF like 3)
- HSPA1A (heat shock protein family A (Hsp70) member 1A)
- HSPA1B (heat shock protein family A (Hsp70) member 1B)
- INPP5J (inositol polyphosphate-5-phosphatase J)
- KATNB1 (katanin regulatory subunit B1)
- KIF21A (kinesin family member 21A)
- MAP1A (microtubule associated protein 1A)
- MAP1B (microtubule associated protein 1B)
- MAP1S (microtubule associated protein 1S)
- MAP2 (microtubule associated protein 2)
- MAP4 (microtubule associated protein 4)
- MAPT (microtubule associated protein tau)
- MECP2 (methyl-CpG binding protein 2)
- NME7 (NME/NM23 family member 7)
- NUMA1 (nuclear mitotic apparatus protein 1)
- SLAIN1 (SLAIN motif family member 1)
- SLAIN2 (SLAIN motif family member 2)
- SNCA (synuclein alpha)
- SPAST (spastin)
- TAOK1 (TAO kinase 1)
- TBCD (tubulin folding cofactor D)
- TPX2 (TPX2 microtubule nucleation factor)
- TUBB4A (tubulin beta 4A class IVa)

GO term: regulation of microtubule polymerization or depolymerization
Any process that modulates the frequency, rate or extent of microtubule polymerization or depolymerization by the addition or removal of tubulin heterodimers from a microtubule.
Identifier: GO:0031110
Parent terms: is a regulation of microtubule cytoskeleton organization
Regulates: regulates microtubule polymerization or depolymerization
Child terms with annotated genes: negative regulation of microtubule polymerization or depolymerization (23); positive regulation of microtubule polymerization or depolymerization (19); regulation of microtubule polymerization (29); regulation of microtubule depolymerization (23)
